# anoikis

Organism: Homo sapiens
Source: Harmonizome dataset GO Biological Process Annotations 2023
Set type: biological process
Association: gene-biological process associations from curated gene annotations
Measurement: association by literature curation

Apoptosis triggered by inadequate or inappropriate adherence to substrate e.g. after disruption of the interactions between normal epithelial cells and the extracellular matrix. (Gene Ontology, GO_0043276)

Genes (9):
- AKT1 (AKT serine/threonine kinase 1)
- BMF (Bcl2 modifying factor)
- DAPK2 (death associated protein kinase 2)
- IKBKG (inhibitor of nuclear factor kappa B kinase regulatory subunit gamma)
- MAP3K7 (mitogen-activated protein kinase kinase kinase 7)
- MTOR (mechanistic target of rapamycin kinase)
- PIK3CA (phosphatidylinositol-4,5-bisphosphate 3-kinase catalytic subunit alpha)
- STK11 (serine/threonine kinase 11)
- TSC2 (TSC complex subunit 2)

Link: http://amigo.geneontology.org/amigo/term/GO_0043276
